Gene list: MMP24
Species: Homo sapiens
Database: Harmonizome dataset Pathway Commons Protein-Protein Interactions
Description: matrix metallopeptidase 24 (membrane-inserted). Proteins of the matrix metalloproteinase (MMP) family are involved in the breakdown of extracellular matrix in normal physiological processes, such as embryonic development, reproduction, and tissue remodeling, as well as in disease processes, such as arthritis and metastasis. Most MMP's are secreted as inactive proproteins which are activated when cleaved by extracellular proteinases. However, the protein encoded by this gene is a member of the membrane-type MMP (MT-MMP) subfamily; each member of this subfamily contains a potential transmembrane domain suggesting that these proteins are expressed at the cell surface rather than secreted. This protein activates MMP2 by cleavage. The gene has previously been referred to as MMP25 but has been renamed MMP24. [provided by RefSeq, Jul 2008] (NCBI Entrez Gene Database, 10893)
Link: http://www.ncbi.nlm.nih.gov/gene/10893
Set type: interacting protein
Association: protein-protein associations from low-throughput or high-throughput protein-protein interaction data
Measurement: association by data aggregation

Genes (13):
LRP6, LRP3, CD44, FURIN, KISS1, LRP1, CDH1, LRP2, NECTIN1, LRP5, LRP1B, CDH3, LRP4
